# PMC4082627-12864 2014 6197 MOESM8 ESM.xlsx-ER ZNF GATA3-Nearest Ensembl GATA3

Organism: Homo sapiens
Source: Enrichr library Rummagene transcription factors
Set type: gene sets mined from supplementary tables of open-access papers
Resource: https://rummagene.com/

Genes (271):
ABCA12, ABHD11, ABHD2, ACKR2, ACKR3, ACSL3, ACTN4, AFF3, AGR3, AHR, ALK, ANKRD11, ANKRD50, ANKRD55, ANO6, AP1B1, APPL2, AREG, ART4, ASTN2, ATP6V1D, ATP8A2, ATRNL1, AXIN2, BACH1,
BCDIN3D, BCL6, BFSP2, BMPER, BMPR1B, BOD1, BOD1L2, BTG1, BUB3, CACNA1D, CARM1, CAV2, CCN4, CCR1, CD180, CDH1, CDH18, CEMIP, CERS2, CGN, CHGA, CIP2A, COL2A1, COMP, CPB2,
CPEB4, CPT1A, CRYAA, CTR9, CXXC4, CXXC5, CYP3A43, CYP3A5, DAPK1, DCN, DEGS1, DHRS2, DLG2, DNAH5, DNPEP, DOCK4, E2F8, EBF2, EFCAB9, ELAPOR1, ELF3, ENTPD3, EPC1, EPS15L1, ETNPPL,
EXOC6B, EYA2, FAM110A, FAM174B, FAXDC2, FBXW8, FEM1B, FGF10, FGFR2, FIGN, FOXA1, FOXD2, FOXL1, FOXP1, FRMD3, FRS2, FSCB, GALNT14, GAPVD1, GATA3, GDNF, GNA12, GNA14, GPD2, GREB1,
GSE1, GSTM1, GSTM5, HAPLN2, HDGFL1, HIVEP3, HNMT, HSPA4, HTT, IER2, IGFBP4, IL21R, INPP4B, ITGB1, KCNU1, KDM4B, KDM8, KIAA0319L, KIAA1217, KICS2, KLF10, KLF4, LEP, LPP, LRATD1,
LRATD2, LRP1B, LRRC18, LURAP1L, MAP6D1, MAPKAP1, MAST4, ME3, MED13L, MED27, MKX, MLPH, MOCS2, MPDZ, MPHOSPH6, MREG, MRTFB, MSI2, MYB, N4BP3, NAIF1, NCKAP5, NECAB1, NIBAN2, NOCT,
NR2F2, NR3C1, NRCAM, NRIP1, OTULINL, P2RY2, PABPC1, PABPC3, PAK2, PIEZO1, PIK3R1, PINK1, PIP4K2A, PITRM1, PKIB, PLEK2, PLEKHF2, PLOD2, PPP1R15B, PPP1R1C, PRKAG2, PROX1, PSME4, PTGFRN, PTH2R,
PTPN7, PTPRK, PTPRO, PTTG1IP, RABEP1, RANBP9, RASEF, RBPMS, RERG, RHOBTB3, RIOK1, RMI2, RNF32, SCARB1, SEMA3C, SERINC5, SERPINA3, SH3BP5, SH3GL1, SH3GLB2, SHANK2, SHH, SIGLEC15, SIL1, SIPA1L2,
SLC1A1, SLC1A2, SLC24A3, SLC2A9, SLC38A1, SLC38A2, SLC40A1, SMAD3, SMAD7, SMIM18, SNX24, SNX27, SPAG17, SPATA9, SPATS2L, SPRED2, SPSB1, SPTSSB, ST3GAL1, STIM2, SYNJ2, SYT10, SYTL2, TANC1, TANGO6,
TBC1D32, TBKBP1, TBL1XR1, TENT5C, TET2, TEX47, TGFBI, TGOLN2, TLE1, TLE3, TMEM220, TMEM26, TMEM267, TMPRSS11A, TMPRSS2, TMPRSS4, TNRC18, TPBG, TRIM55, TRIO, TRIP13, TRPS1, TSC22D2, TUT7, UCK1,
UMODL1, UQCRFS1, UQCRFS1P1, UTP23, VASH1, VAV3, VCAN, VEPH1, XBP1, XRCC2, ZFHX3, ZFP36L1, ZFPM1, ZKSCAN1, ZMYM2, ZMYND11, ZNF169, ZNF385A, ZNF608, ZNF703, ZNF804B

Study: PMC4082627
